Organism: Mus musculus
Source: Gene Ontology annotations
Aspect: molecular function
Evidence codes: IBA biological aspect of ancestor; IEA electronic annotation; ISO sequence orthology; ISS sequence or structural similarity

Genes annotated directly (1):
- Kars1 (lysyl-tRNA synthetase 1): enables, IEA; ISS; IBA; ISO

GO term: lysine-tRNA ligase activity
Catalysis of the reaction: ATP + L-lysine + tRNA(Lys) = AMP + diphosphate + L-lysyl-tRNA(Lys).
Identifier: GO:0004824
Synonyms: lysyl-tRNA synthetase activity
Parent terms: is a aminoacyl-tRNA ligase activity
